Organism: Homo sapiens
Source: Harmonizome dataset TISSUES Curated Tissue Protein Expression Evidence Scores
Set type: tissue
Association: protein-tissue associations by integrating evidence from manual literature curation
Measurement: association by literature curation

Genes (196):
CD164 TBC1D24 RNF13 GALNT14 CLU XPO5 EGLN3 TMEM102 TRIM29 DPP9 CDK13 NEMF PROM1 HNRNPA2B1 C19orf47 MMD2 TRIM6-TRIM34 ATP6V0A2 CCRL2 DNM2 PIGQ UBAC1 IKBKG GSG1 NR2E3
ZIC4 PDCD4 CUEDC2 NLRP11 NT5DC2 CHRDL1 BLTP2 ATP5F1A VCP DCLRE1B RAX PRMT1 PRRG1 PHAX TTC41P ZNF195 STRBP SPRED1 CEP83 AFG1L SPC24 PHF20 CCDC28B FGF9 ELAVL2
TP53 SETX DXO TGFBR2 APRT BAP1 NOS2 JKAMP TMED1 MOAP1 NBL1 CDK5RAP1 VCPKMT APH1B FABP12 TNFRSF19 METTL2B PATL1 AHNAK2 APOBEC3H CXCR3 SPRED2 POU5F1B HM13 CTPS2
TXNRD1 CD14 TRAF4 SCG3 CHD6 RIN2 CEP85 SACS EPB41L5 FAHD1 ANO2 PRKAG1 MAK CAPN2 TRIM34 TRIM47 WDR62 TYW5 CIZ1 SGK1 GAPDH SLC4A11 NXPE3 AIPL1 CXCL11
SLC46A1 MAPKAP1 HECTD4 AIF1 FRMD5 TRIM24 NDUFB9 UNC119 ZCCHC17 UBE2Z HYOU1 MTDH SRRM4 RSPO4 CAMSAP3 RTBDN CDHR1 CENPU ABCC6 CELF3 UBE2F SEZ6 CAMKV CCDC25 PGAM5
CDK15 PTPRF FAM234A ZNF124 NUDT6 SNAP47 PCLAF CDKN3 APH1A ZNF660 DNAJB11 EEF2K PRDM2 RELT TRIM6 AHCTF1 CNTNAP3B PPP1R3B KIF13A VEGFC AMOTL2 PKM PGBD5 YY1AP1 CSNK1G3
SDF2 ZGRF1 GLIPR1 UBR7 CD44 MACROH2A1 AACS UQCC6 RIN1 CCL2 TPD52L2 MAP4K4 ANGPTL7 LRRN2 GEMIN7 ASCC1 RFX4 DCD HIF1A DDX56 KHSRP KIAA1549L PTBP2 SAP30L ZNF74
GPBP1 HAUS7 PACC1 CWF19L1 NRL NEU4 BCL2L13 PGM1 KCNMA1 RBP3 TMEM145 HOOK3 VTI1B KIF4A TNC VCAN POC1A ATG16L2 MACIR CARD9 DDX1

Gene list: glia
The delicate network of branched cells and fibers that supports the tissue of the central nervous system. (BRENDA Tissue and Enzyme Source Ontology, BTO_0000524)
